Crumbs complex (CRBC)
Drosophila melanogaster, FlyBase gene groups

Identifier: FBgg0001763

Members (3):
- crb (crumbs)
- Patj (patj)
- sdt (stardust)
